Organism: Homo sapiens
Source: Probes & Drugs

Targets (11):
- BLM (BLM RecQ like helicase): biochemical pActivity 8.6
- GLRA1 (glycine receptor alpha 1): inhibitor
- GRIN1 (glutamate ionotropic receptor NMDA type subunit 1): biochemical pActivity 6.61
- GRIN2A (glutamate ionotropic receptor NMDA type subunit 2A): biochemical pActivity 6.61
- GRIN2B (glutamate ionotropic receptor NMDA type subunit 2B): biochemical pActivity 6.61
- GRIN2C (glutamate ionotropic receptor NMDA type subunit 2C): biochemical pActivity 6.61
- GRIN2D (glutamate ionotropic receptor NMDA type subunit 2D): biochemical pActivity 6.61
- GRIN3A (glutamate ionotropic receptor NMDA type subunit 3A): biochemical pActivity 6.61
- GRIN3B (glutamate ionotropic receptor NMDA type subunit 3B): biochemical pActivity 6.61
- LMNA (lamin A/C): biochemical pActivity 4.9
- SLC7A10 (solute carrier family 7 member 10): biochemical pActivity 5.03

Compound: D-serine
